Organism: Homo sapiens
Source: Enrichr library Rummagene kinases
Set type: gene sets mined from supplementary tables of open-access papers
Resource: https://rummagene.com/

Genes (21):
- ATF2 (activating transcription factor 2)
- CCND3 (cyclin D3)
- COL4A1 (collagen type IV alpha 1 chain)
- CREB3 (cAMP responsive element binding protein 3)
- FGF11 (fibroblast growth factor 11)
- FLT1 (fms related receptor tyrosine kinase 1)
- GSK3B (glycogen synthase kinase 3 beta)
- IKBKB (inhibitor of nuclear factor kappa B kinase subunit beta)
- ITGB8 (integrin subunit beta 8)
- LAMA5 (laminin subunit alpha 5)
- MET (MET proto-oncogene, receptor tyrosine kinase)
- PDGFA (platelet derived growth factor subunit A)
- PDPK1 (3-phosphoinositide dependent protein kinase 1)
- PDPK2P (3-phosphoinositide dependent protein kinase 2, pseudogene)
- PKN2 (protein kinase N2)
- PPP2R5A (protein phosphatase 2 regulatory subunit B'alpha)
- PRKAA2 (protein kinase AMP-activated catalytic subunit alpha 2)
- RHEB (Ras homolog, mTORC1 binding)
- THBS1 (thrombospondin 1)
- TNC (tenascin C)
- YWHAE (tyrosine 3-monooxygenase/tryptophan 5-monooxygenase activation protein epsilon)

Gene list: PMC7848376-SCT3-10-251-s003.docx-3-PI3K-AKT SIGNALING PATHWAY TARGET GENES N 209 6 AKT1
Study: PMC7848376
